Organism: Rattus norvegicus
Source: Rat Genome Database disease ontology annotations
Evidence codes: IEP expression pattern; ISO sequence orthology; ISS sequence or structural similarity

Genes annotated directly (29):
- Il6 (interleukin 6): ISO from CTD PMID:15384034
- Alb (albumin): ISO from CTD PMID:6734075
- Tsen2 (tRNA splicing endonuclease subunit 2): ISO from ClinVar PMID:34964109
- Il1a (interleukin 1 alpha): ISO from CTD PMID:15384034
- Pla2g7 (phospholipase A2 group VII): severity, ISO PMID:10873870
- Il1rl1 (interleukin 1 receptor-like 1): severity, ISO PMID:30467800
- Ccl3 (C-C motif chemokine ligand 3): ISO PMID:17220320
- F2 (coagulation factor II, thrombin): ISO PMID:9423793
- Epo (erythropoietin): ISO from CTD PMID:12053072
- Il1b (interleukin 1 beta): ISO from CTD PMID:15384034
- Cd36 (CD36 molecule): ISO PMID:16197457
- Fos (Fos proto-oncogene, AP-1 transcription factor subunit): ISO PMID:15632024
- Plat (plasminogen activator, tissue type): ISO PMID:11777999
- Cfi (complement factor I): ISO from ClinVar
- Slc35a2 (solute carrier family 35 member A2): ISO from ClinVar
- Tnf (tumor necrosis factor): ISO from CTD PMID:15384034
- Thbd (thrombomodulin): ISO PMID:22942429
- Hp (haptoglobin): ISO PMID:6218601
- Dgke (diacylglycerol kinase epsilon): ISO from ClinVar PMID:23274426
- Il1rn (interleukin 1 receptor antagonist): ISO PMID:12373296; ISO PMID:9802632
- Ccl2 (C-C motif chemokine ligand 2): IEP PMID:10201001
- Mbl2 (mannose binding lectin 2): treatment, ISO PMID:27378476
- Nqo1 (NAD(P)H quinone dehydrogenase 1): ISO from CTD PMID:12588957
- Col4a5 (collagen type IV alpha 5 chain): ISO from ClinVar PMID:11223851
- Prf1 (perforin 1): ISO from ClinVar PMID:25741868
- Lpin2 (lipin 2): ISO from ClinVar PMID:17576681
- Cfb (complement factor B): ISO from ClinVar
- Cfh (complement factor H): ISO PMID:14583443; ISO from ClinVar PMID:30595568; ISS from MouseDO
- Cd46 (CD46 molecule): ISO PMID:14615110; ISO PMID:16189652; ISO from ClinVar PMID:25741868 | susceptibility, ISO PMID:14566051

Further genes annotated to more specific terms (17):
Adamts13, Baat, C1galt1c1, C2, C3, C3ar1, Cfhr1, Col4a3, Col4a4, Gp1ba, Lamb2, Mmachc, Myh9, Nphp4, Pla2r1, Smarcal1, Tmem67

Disease: hemolytic-uremic syndrome
A kidney disease that is characterized by hemolytic anemia, thrombocytopenia, and renal failure caused by platelet thrombi in the microcirculation of the kidney and other organs.
Identifier: DOID:12554
Synonyms: Gasser's syndrome; Gasser syndrome; haemolytic-uraemic syndrome; typical hemolytic uremic syndrome
Parent terms: is a syndrome; is a uremia; is a hemolytic anemia; is a Thrombotic Microangiopathies
Child terms with annotated genes: atypical hemolytic-uremic syndrome (23); Diarrhea prodrome + Hemolytic-Uremic Syndrome (1)
